glyoxylate cycle
Schizosaccharomyces pombe, Gene Ontology annotations

A modification of the TCA cycle occurring in some plants and microorganisms, in which isocitrate is cleaved to glyoxylate and succinate. Glyoxylate can then react with acetyl-CoA to form malate.

Identifier: GO:0006097
Synonyms: glyoxylate bypass
Parent terms: is a carbohydrate metabolic process; is a glyoxylate metabolic process
Aspect: biological process
Evidence codes: IBA biological aspect of ancestor

Genes annotated directly (1):
- icl1 (isocitrate lyase): involved in, IBA
